microRNA set: Brain disease
Species: Homo sapiens
Database: miEAA, MNDR precursor

microRNAs (7):
hsa-let-7i, hsa-mir-9-1, hsa-let-7g, hsa-let-7c, hsa-let-7e, hsa-let-7d, hsa-let-7b
